Compound: N6-Cyclopentyladenosine
Species: Homo sapiens
Database: DSigDB
Evidence: PubChem bioassay activity

Targets (5):
- RXFP2 (relaxin family peptide receptor 2): Potency 21.8621 uM
- PTBP1 (polypyrimidine tract binding protein 1)
- RGS4 (regulator of G protein signaling 4)
- AVPR1B (arginine vasopressin receptor 1B): Potency 30.881 uM
- RXFP1 (relaxin family peptide receptor 1): Potency 9.7654 uM; Potency 14.1254 uM
